# MAST1

Organism: Homo sapiens
Source: Harmonizome dataset Pathway Commons Protein-Protein Interactions
Set type: interacting protein
Association: protein-protein associations from low-throughput or high-throughput protein-protein interaction data
Measurement: association by data aggregation

microtubule associated serine/threonine kinase 1.  (NCBI Entrez Gene Database, 22983)

Genes (38):
A2M AP1M2 APOE APP BLMH CDK5 CYP2C8 CYP2C9 DNAJB1 ECSIT EGFR ELAVL3 EXOC6 EXOSC1 FBXL12 FBXW4 GCDH IFIT3 IFIT5 LONP1 LOXL4 NOS3 OGA PAXIP1 PRAM1
PRDX2 PSEN2 PTEN RAB3A RAB3D RAD23A RNF32 RNLS RPP30 SNTA1 SNTB2 STAMBPL1 UBC

Link: http://www.ncbi.nlm.nih.gov/gene/22983
